GO term: establishment of protein localization to extracellular region
Species: Bos taurus
Database: Gene Ontology annotations
Description: The directed movement of a protein to a specific location within the extracellular region.
Identifier: GO:0035592
Synonyms: establishment of protein localisation in extracellular region; establishment of protein localization in extracellular region
Parent terms: is a establishment of protein localization
Child terms with annotated genes: protein secretion (46); protein transport within extracellular region (1)
Aspect: biological process
Evidence codes: IEA electronic annotation

Genes annotated directly (2):
- LRRC32 (leucine rich repeat containing 32): involved in, IEA
- LTBP1 (latent transforming growth factor beta binding protein 1): involved in, IEA

Further genes annotated to more specific terms (47):
A0A3Q1MEQ5, ABCA1, ADCYAP1, AFM, BLOC1S6, CAVIN1, CPLX3, CRLF1, EDNRB, ERP29, FAM3B, FGG, FKBP1B, FSHB, FSHR, GH1, GPLD1, GSDMD, HNF1A, HNF1B, INS, MAFA, MIA3, MON1A, MTTP,
NAGPA, NFKBIZ, PARK7, PLEK, PRF1, PRKACA, PTPRN, RAB11B, RAB11FIP2, RCN3, SEL1L, SELENOT, SLC30A8, SNAPIN, SNCG, SNX19, SVBP, TANGO2, TANGO6, TMEM167A, TVP23C, VIP
